Organism: Homo sapiens
Source: Harmonizome dataset InterPro Predicted Protein Domain Annotations
Set type: protein domain
Association: protein-protein domain associations by sequence similarity to domain signatures
Measurement: association by computational motif search

Genes (18):
- DHX37 (DEAH-box helicase 37)
- TDRD9 (tudor domain containing 9)
- DHX34 (DExH-box helicase 34)
- DHX36 (DEAH-box helicase 36)
- DHX40 (DEAH-box helicase 40)
- YTHDC2 (YTH N6-methyladenosine RNA binding protein C2)
- DHX30 (DExH-box helicase 30)
- DHX33 (DEAH-box helicase 33)
- DHX32 (DEAH-box helicase 32 (putative))
- DHX29 (DExH-box helicase 29)
- DHX16 (DEAH-box helicase 16)
- DHX38 (DEAH-box helicase 38)
- DHX8 (DEAH-box helicase 8)
- DHX15 (DEAH-box helicase 15)
- DHX35 (DEAH-box helicase 35)
- DQX1 (DEAQ-box RNA dependent ATPase 1)
- DHX57 (DExH-box helicase 57)
- DHX9 (DExH-box helicase 9)

Gene set: Helicase-associated domain
Link: https://www.ebi.ac.uk/interpro/entry/IPR007502
